Organism: Rattus norvegicus
Source: Rat Genome Database disease ontology annotations
Evidence codes: ISO sequence orthology

Genes annotated directly (1):
- Coasy (Coenzyme A synthase): ISO from OMIM; ISO from ClinVar PMID:17576681

Disease: pontocerebellar hypoplasia type 12
A pontocerebellar hypoplasia that has material basis in homozygous or compound heterozygous mutation in the COASY gene on chromosome 17q21.2.
Identifier: DOID:0112327
Synonyms: COASY-related pontocerebellar hypoplasia; PCH12
Parent terms: is a autosomal recessive disease; is a pontocerebellar hypoplasia
